# SNU-449

Organism: Homo sapiens
Source: Enrichr library DepMap WG CRISPR Screens Broad CellLines 2019
Set type: genes whose CRISPR knockout reduces the fitness of a cancer cell line
Resource: https://depmap.org/

Genes (364):
ABHD17A, ABT1, ACACA, ACSL3, ACTG1, ACTR3, ADAT3, ADNP, AHCYL1, AIP, ALG8, ANKRD11, ANKRD17, AP3S1, APRT, ARF1, ARF3, ARHGEF7, ARID1B, ARID3A, ARMC6, ARRDC1, ASF1B, ASPM, ASS1,
ATP5F1A, ATP5MC1, BAK1, BBS1, BCCIP, BEND3, BPNT1, BRAT1, BRD8, BTF3, C11orf68, C19orf25, C8orf33, CA5A, CAPN9, CASZ1, CCDC137, CCDC78, CCP110, CDC25B, CDH15, CDK12, CDK5RAP2, CENPP, CEP152,
CEP68, CERCAM, CERS2, CERT1, CIT, CLK2, CLPS, CLUH, CMIP, COA5, COG5, COG6, COG7, COMMD8, COP1, COQ7, COX10, COX18, COX6A1, COXFA4, CPAMD8, CPAP, CPD, CRAMP1, CRK,
CSK, CSNK2A3, CTC1, CTDNEP1, CWC25, DDX19B, DET1, DIAPH3, DKK1, DLG5, DMRTA2, DNAJA1, DNMT1, DPPA5, DYNC1LI2, EAF1, EAF2, EAPP, EGLN2, EIF4E2, EIF4EBP1, EIF4EBP2, ELMO2, ELP4, EMID1,
ENPP7, EP300, EPSTI1, EVA1C, EXOC2, FBXL12, FBXO36, FBXW12, FDX1, FECH, FIBP, FLII, FOXC2, FOXM1, FTH1, GALK1, GANAB, GET4, GLRX3, GNB1, GNB2, GOLGA6B, GOLGA6L10, GOLGA6L6, GOLGA8N,
GTF2F1, GTF2I, H3-3B, H3-5, HAPLN2, HBS1L, HNF1B, HS6ST1, HSPA8, HYDIN, IGSF3, IHO1, ILK, IMPACT, IPO5, ITGAV, ITGB5, KDSR, KIAA1143, KIF20A, KIF2C, KLF16, KMT2D, KRTAP9-4, KXD1,
LAMTOR1, LCN10, LIAS, LIMS1, LIN52, LIPM, LTB4R2, LUC7L2, MAP2K7, MAPKAP1, MARK2, MBD3L2, MCRS1, MED27, MEN1, MGA, MGAT1, MICOS13, MIDN, MINDY2, MMP17, MRM2, MRPL22, MRPL51, MRPS15,
MSRB1, MT2A, MTERF4, MTRNR2L3, MTRNR2L6, MUC20, MXRA7, MYCBP, MZF1, NAA40, NAGLU, NCOR1, NDUFA10, NDUFA13, NDUFB2, NDUFB3, NDUFB7, NDUFC2, NDUFS1, NDUFS8, NDUFV1, NFATC2IP, NISCH, NPTX1, NSRP1,
NTF4, NUFIP1, NUP58, NXT1, ODR4, OGDH, OGFOD1, OPA1, OR1E2, OR4A47, OR4N2, OR6C6, OR7G2, OSBP, OST4, OVCA2, OVGP1, PABIR1, PALB2, PAPOLA, PARD3, PARD6B, PARN, PARP10, PARVA,
PCDHA4, PCED1B, PDCD6IP, PDCL, PDE12, PDS5A, PEF1, PFDN4, PGPEP1, PHKG1, PI4KB, PIGT, PIK3CA, PIK3CB, PIK3R2, PIWIL3, PKN2, PLEKHN1, POLQ, POMP, PPME1, PPP1CC, PPP1R14B, PPP6R3, PRKAR2A,
PTAR1, PTMA, PTTG1, PXN, RAB10, RAB18, RAB26, RAB4A, RAC3, RANBP10, RAPGEF1, RBX1, RDH13, REXO2, RHBDF1, RHOA, RIC8A, RNASEH2A, RNF25, RNF41, RNH1, RPS10, RPUSD3, RSU1, S100A11,
SCYL1, SDHAF1, SGCE, SIKE1, SLC1A5, SLC2A1, SLC35G6, SLC39A10, SLC4A5, SLC4A7, SLMAP, SLX1A, SLX9, SMARCA5, SMUG1, SOX15, SP2, SPAG5, SPEF1, SPTAN1, SPTLC2, SPTSSA, SRD5A3, SRXN1, STK11,
STRN3, STRN4, STUB1, SUCO, SUDS3, SYNCRIP, TAPT1, TBC1D16, TBP, TEAD3, TEAD4, TM9SF2, TMCO6, TMEM127, TMEM165, TMEM240, TMEM97, TNPO1, TPM2, TRAPPC13, TRIM49C, TRIP4, TRIP6, TRIT1, TRMT10C,
TSC22D2, TSLIG1, TUBD1, TUFM, TUSC2, TVP23C, UBA6, UBE2C, UBE2J2, UBE2Z, UBE3D, UBIAD1, UCHL5, USP4, USP6, UVRAG, VPS36, VPS54, WASF2, WASHC2C, WDR83OS, WDR88, WWTR1, XYLT2, YJEFN3,
YPEL1, ZC3H13, ZDHHC7, ZFP36L1, ZFP57, ZFR, ZMIZ1, ZNF273, ZNF283, ZNF335, ZNF511, ZNF593, ZNF622, ZNF629
